Organism: Caenorhabditis elegans
Source: WormBase phenotype annotations

Genes whose perturbation gives this phenotype (27):
- abl-1 (F-actin binding domain-containing protein;Tyrosine-protein kinase;Tyrosine-protein kinase abl-1): (allele) WBPaper00033433
- atl-1 (Serine/threonine-protein kinase ATR;non-specific serine/threonine protein kinase): (allele) WB:WBVar00249879
- ced-3 (Cell death protein 3 subunit p17): (allele) WBPaper00033433
- ced-4 (Cell death protein 4): (allele) WBPaper00033433
- ced-9 (Apoptosis regulator ced-9): (allele) WBPaper00033433
- cep-1 (Transcription factor cep-1): (allele) WBPaper00004919; (allele) WBPaper00005597
- clk-2 (Telomere length regulation protein clk-2): (allele) WBPaper00033433
- cyld-1 (ubiquitinyl hydrolase 1): (allele) WBPaper00050049; (RNAi) WBPaper00050049
- egl-1 (Programmed cell death activator egl-1): (allele) WBPaper00033433
- F35C8.8 (uncharacterized protein): (allele) WBPaper00033433
- hus-1 (Checkpoint protein): (allele) WBPaper00005597
- jkk-1 (Dual specificity mitogen-activated protein kinase kinase jkk-1): (allele) WBPaper00033433
- jnk-1 (Stress-activated protein kinase jnk-1): (allele) WBPaper00033433
- K08A8.4 (ncRNA): (allele) WBPaper00033433
- K08A8.8 (ncRNA): (allele) WBPaper00033433
- lin-45 (Raf homolog serine/threonine-protein kinase): (allele) WBPaper00033433
- mek-1 (Dual specificity mitogen-activated protein kinase kinase mek-1): (allele) WBPaper00033433
- mek-2 (Dual specificity mitogen-activated protein kinase kinase mek-2): (allele) WBPaper00033433
- mkk-4 (MAP kinase kinase mkk-4): (allele) WBPaper00033433
- mpk-1 (Mitogen-activated protein kinase mpk-1): (allele) WBPaper00033433
- mrg-1 (Mortality factor related protein 1): (allele) WBPaper00040569; (RNAi) WBPaper00040569
- nsy-1 (Mitogen-activated protein kinase kinase kinase nsy-1;mitogen-activated protein kinase kinase kinase): (allele) WBPaper00033433
- pmk-1 (Mitogen-activated protein kinase pmk-1): (allele) WBPaper00033433
- pmk-3 (Mitogen-activated protein kinase pmk-3;mitogen-activated protein kinase): (allele) WBPaper00033433
- rad-51 (DNA repair protein RAD51 homolog): (RNAi) WBPaper00004767
- sek-1 (Dual specificity mitogen-activated protein kinase kinase sek-1): (allele) WBPaper00033433
- ufd-2 (Ubiquitin conjugation factor E4 ufd-2): (allele) WBPaper00050185

Phenotype: genotoxic chemical induced apoptosis variant
Programmed cell death of germ cells caused by exposure to DNA-damaging chemical agents does not occur to the same extent as it does in control animals.
Identifier: WBPhenotype:0000386
Parent terms: is a mutagen induced apoptosis variant
